Organism: Xenopus laevis
Source: Alliance of Genome Resources disease annotations
Evidence codes: IEA electronic annotation

Associated genes (2):
- actr3.L (ARP3 actin-related protein 3 homolog L homeolog): implicated via orthology, IEA based on ACTR3 (Hsa)
- actr3.S (ARP3 actin-related protein 3 homolog S homeolog): implicated via orthology, IEA based on ACTR3 (Hsa)

Disease: opisthorchiasis
A parasitic helminthiasis infectious disease that involves parasitic infection of the liver, pancreas and gall bladder by Opisthorchis viverrini or Opisthorchis felineus. The symptoms include dyspepsia, abdominal pain, diarrhea, constipation, hepatomegaly, cholangitis, cholecystitis, and cholangiocarcinoma.
Identifier: DOID:13768
Synonyms: infection by Opisthorchis; opisthorchiases
Parent terms: is a gallbladder disease; is a pancreas disease; is a liver disease; is a fasciolopsiasis
